mmu-miR-128-3p
Mus musculus, Enrichr library miRTarBase 2017

Set type: experimentally supported targets of a microRNA
Resource: http://mirtarbase.mbc.nctu.edu.tw/

Genes (55):
Abhd5, Anapc2, Angel2, Arhgef11, Arvcf, Bcas1, Bhmt2, Btbd16, Hpca, Chrna7, Cmtm7, Csnk1e, Dcaf5, Dcbld2, Dcx, Dnajb6, E2f1, Fam241b, Foxq1, Gdpgp1, Gk5, Gpcpd1, Ing5, Irf1, Lifr,
Mapk14, Mier1, Mrpl35, Ms4a15, Neurod6, Nf1, Nkain1, Or10ad1, Pax3, Pou4f2, Ppara, Psma4, Rad51c, Ranbp17, Ret, Runx1, Sh2d4a, Sox7, Srek1, Srxn1, Tbx22, Tmem178b, Tmem179, Trem1, Trim71,
Wars2, Wfs1, Zc3hav1l, Zfp329, ZNF773
